# negative regulation of mast cell proliferation

Organism: Sus scrofa
Source: Gene Ontology annotations
Aspect: biological process
Evidence codes: IEA electronic annotation

Any process that stops, prevents or reduces the rate or extent of mast cell proliferation.

Genes annotated directly (1):
- ENPP3 (ectonucleotide pyrophosphatase/phosphodiesterase 3): involved in, IEA

Identifier: GO:0070667
Synonyms: down regulation of mast cell proliferation; down-regulation of mast cell proliferation; downregulation of mast cell proliferation
Parent terms: is a negative regulation of leukocyte proliferation; is a regulation of mast cell proliferation
Regulates: negatively regulates mast cell proliferation
